phosphatidylinositol binding
Macaca mulatta, Gene Ontology annotations

Binding to an inositol-containing glycerophospholipid, i.e. phosphatidylinositol (PtdIns) and its phosphorylated derivatives.

Identifier: GO:0035091
Synonyms: phosphoinositide binding
Parent terms: is a anion binding
Aspect: molecular function
Evidence codes: IBA biological aspect of ancestor; IEA electronic annotation; ISS sequence or structural similarity

Genes annotated directly (1):
- SFTPD (surfactant protein D): enables, IEA; ISS

Genes annotated directly: enables, IEA (77):
APPL1 APPL2 ARHGAP32 ARHGAP33 BCAS3 CCDC88A DOK7 EXOC8 FCHO2 FES GGA1 GGA2 GGA3 GRAMD2A GRB7 HGS HIP1 HIP1R HS1BP3 ING2 INTU ITPR3 KIF16B MCF2L MITD1
MTM1 MYO1E NCF1 NCF4 NISCH NOXO1 NUMA1 PASK PHF12 PIK3C2A PIK3C2B PIK3C2G PLD1 PLD2 PXDC1 PXK RAG2 RPS6KC1 SBF2 SGK1 SGK3 SH3PXD2A SH3PXD2B SLC9A3 SNX10
SNX11 SNX12 SNX15 SNX17 SNX20 SNX21 SNX22 SNX24 SNX27 SNX29 SNX3 SNX30 SNX31 SNX32 SNX4 SNX6 SNX7 SNX8 STAM STAM2 TLN1 TOM1 TOM1L1 TOM1L2 WDPCP
ZCCHC14 ZCCHC2

Genes annotated directly: enables, IEA; IBA (11):
SNX14, SNX13, SNX18, PITPNM1, SNX2, PITPNA, PITPNC1, SNX25, SNX1, SNX19, SNX5

Genes annotated directly: enables, IBA; IEA (8):
- C2CD2L (C2CD2 like)
- ITPR1 (inositol 1,4,5-trisphosphate receptor type 1)
- ITPR2 (inositol 1,4,5-trisphosphate receptor type 2)
- PITPNB (phosphatidylinositol transfer protein beta)
- SH3YL1 (SH3 and SYLF domain containing 1)
- SNX16 (sorting nexin 16)
- SNX33 (sorting nexin 33)
- SNX9 (sorting nexin 9)

Genes annotated directly: enables, IBA (8):
- ESYT3 (extended synaptotagmin 3)
- PARD3 (par-3 family cell polarity regulator)
- PLEKHF1 (pleckstrin homology and FYVE domain containing 1)
- ESYT1 (extended synaptotagmin 1)
- ESYT2 (extended synaptotagmin 2)
- PARD3B (par-3 family cell polarity regulator beta)
- PLEKHF2 (pleckstrin homology and FYVE domain containing 2)
- PITPNM2 (phosphatidylinositol transfer protein membrane associated 2)
